Organism: Homo sapiens
Source: DisGeNET, all sources
Class: Neoplastic Process

Score below 0.1, mostly text-mined (9):
- ALB (albumin)
- BRAF (B-Raf proto-oncogene, serine/threonine kinase)
- CDKN2A (cyclin dependent kinase inhibitor 2A)
- GSTA3 (glutathione S-transferase alpha 3)
- KRT19 (keratin 19)
- SCGB2A1 (secretoglobin family 2A member 1)
- MME (membrane metalloendopeptidase)
- NCAM1 (neural cell adhesion molecule 1)
- PPARG (peroxisome proliferator activated receptor gamma)

Disease: Bile duct adenoma
UMLS: C0008309
